GO term: positive regulation of wound healing, spreading of epidermal cells
Species: Canis lupus familiaris
Database: Gene Ontology annotations
Description: Any process that activates or increases the frequency, rate or extent of wound healing, spreading of epidermal cells.
Identifier: GO:1903691
Synonyms: up regulation of wound healing, spreading of epidermal cells; up-regulation of wound healing, spreading of epidermal cells; upregulation of wound healing, spreading of epidermal cells
Parent terms: is a positive regulation of cell migration; is a positive regulation of wound healing; is a regulation of wound healing, spreading of epidermal cells
Regulates: positively regulates wound healing, spreading of epidermal cells
Aspect: biological process
Evidence codes: IEA electronic annotation

Genes annotated directly: involved in, IEA (4):
- MTOR (mechanistic target of rapamycin kinase)
- RREB1 (ras responsive element binding protein 1)
- FERMT2 (FERM domain containing kindlin 2)
- FERMT1 (FERM domain containing kindlin 1)
